Organism: Rattus norvegicus
Source: miEAA, miRWalk GO mature

microRNAs (9):
- rno-miR-30e-5p
- rno-let-7d-5p
- rno-miR-499-5p
- rno-miR-30c-5p
- rno-miR-30a-5p
- rno-let-7a-5p
- rno-miR-18a-5p
- rno-miR-30b-5p
- rno-miR-30d-5p

microRNA set: GO0035690 cellular response to drug
